# malate metabolic process

Organism: Homo sapiens
Source: Harmonizome dataset GO Biological Process Annotations
Set type: biological process
Association: gene-biological process associations from curated gene annotations
Measurement: association by literature curation

The chemical reactions and pathways involving malate, the anion of hydroxybutanedioic acid, a chiral hydroxydicarboxylic acid. The (+) enantiomer is an important intermediate in metabolism as a component of both the TCA cycle and the glyoxylate cycle. (Gene Ontology, GO_0006108)

Genes (7):
- LIPF (lipase F, gastric type)
- MDH1 (malate dehydrogenase 1)
- MDH1B (malate dehydrogenase 1B)
- MDH2 (malate dehydrogenase 2)
- ME1 (malic enzyme 1)
- ME2 (malic enzyme 2)
- ME3 (malic enzyme 3)

Link: http://amigo.geneontology.org/amigo/term/GO:0006108
